# cellular response to high density lipoprotein particle stimulus

Organism: Gallus gallus
Source: Gene Ontology annotations
Aspect: biological process
Evidence codes: IEA electronic annotation

Any process that results in a change in state or activity of a cell (in terms of movement, secretion, enzyme production, gene expression, etc.) as a result of a high density lipoprotein particle stimulus.

Genes annotated directly (3):
- ADAM17 (ADAM metallopeptidase domain 17): involved in, IEA
- ABCG1 (ATP binding cassette subfamily G member 1): involved in, IEA
- ABCG4 (ATP binding cassette subfamily G member 4): involved in, IEA

Further genes annotated to more specific terms (1):
- SCARB1 (scavenger receptor class B member 1)

Identifier: GO:0071403
Synonyms: cellular response to high-density lipoprotein particle stimulus
Parent terms: is a cellular response to lipoprotein particle stimulus
Child terms with annotated genes: high density lipoprotein particle mediated signaling (1)
